Organism: Candida parapsilosis CDC317
Source: Gene Ontology annotations
Aspect: biological process
Evidence codes: IEA electronic annotation

Genes annotated directly (3):
- BAT21 (branched-chain-amino-acid transaminase): acts upstream of or within, IEA
- ILV2 (acetolactate synthase catalytic subunit): acts upstream of or within, IEA
- ILV3 (dihydroxy-acid dehydratase): acts upstream of or within, IEA

GO term: L-valine biosynthetic process
The chemical reactions and pathways resulting in the formation of valine, 2-amino-3-methylbutanoic acid.
Identifier: GO:0009099
Synonyms: valine anabolism; valine biosynthesis; valine formation; valine synthesis
Parent terms: is a pyruvate family amino acid biosynthetic process; is a branched-chain amino acid biosynthetic process
